Seizures, Febrile
Homo sapiens, Harmonizome dataset HuGE Navigator Gene-Phenotype Associations

Set type: phenotype
Association: gene-phenotype associations by automated GWAS curation
Measurement: genetic association by text-mining

Genes (43):
ABCB1 ADORA2A ANO3 APOE BDNF C3 CHRNA4 CHRNB2 CNR1 CSNK1G2 CXCL8 GABBR1 GABRA1 GABRA6 GABRB2 GABRG2 GJA1 HCN2 IFI44L IL10 IL1A IL1B IL1R1 IL1RN IL4
IL6 IL6R IMPA2 MMP9 NPY P2RX7 PCDH19 POLG PRRT2 PTGER3 SCN1A SCN2A SCN9A SLC4A3 SLC9A1 SLC9A3 TLR4 TNF
